GO term: cyclase activity
Species: Schizosaccharomyces pombe
Database: Gene Ontology annotations
Description: Catalysis of a ring closure reaction.
Identifier: GO:0009975
Parent terms: is a catalytic activity
Child terms with annotated genes: adenylate cyclase activity (1); D-glutamate cyclase activity (1)
Aspect: molecular function
Evidence codes: ISM sequence model

Genes annotated directly (1):
- SPOM_SPAC11D3.04C (polyketide cyclase SnoaL-like domain protein): enables, ISM

Further genes annotated to more specific terms (2):
cyr1, dgc1
